Organism: Drosophila melanogaster
Source: Gene Ontology annotations
Aspect: biological process
Evidence codes: IBA biological aspect of ancestor; IEA electronic annotation; IGI genetic interaction; IMP mutant phenotype; TAS traceable author statement

Genes annotated directly (13):
- Ca-alpha1D (Ca[2+]-channel protein alpha[[1]] subunit D): involved in, IMP PMID:23722427; IEA
- Ca-beta (Ca2+-channel-protein-beta-subunit): involved in, IMP PMID:23722427
- cac (cacophony): involved in, IMP PMID:23722427; IEA
- Cad99C (Cadherin 99C): involved in, IGI with norpA PMID:25639794
- Galphai (G protein alpha subunit i): involved in, IMP PMID:24443946; IEA
- Galphao (G protein alpha subunit o): involved in, IMP PMID:24443946; IEA
- inaC (inactivation no afterpotential C): involved in, TAS PMID:10611962
- norpA (no receptor potential A): involved in, TAS PMID:10611962
- rdgC (retinal degeneration C): involved in, TAS PMID:10611962
- Spn (Spinophilin): involved in, IBA
- sra (sarah): involved in, IEA; IBA
- trpl (transient receptor potential-like): involved in, IMP PMID:15695363
- zyd (zydeco): involved in, IMP PMID:23325253

Genes annotated directly: involved in, IEA (17):
- CG42638 (uncharacterized protein)
- GluRIIA (Glutamate receptor IIA)
- GluRIIB (Glutamate receptor IIB)
- GluRIIC (Glutamate receptor IIC)
- GluRIID (Glutamate receptor IID)
- GluRIIE (Glutamate receptor IIE)
- Itpr (Inositol 1,4,5,-trisphosphate receptor)
- KaiR1D (Kainate-type ionotropic glutamate receptor subunit 1D)
- Or10a (Odorant receptor 10a)
- Or7a (Odorant receptor 7a)
- Or94b (Odorant receptor 94b)
- Or98a (Odorant receptor 98a)
- Orco (Odorant receptor co-receptor)
- Recs1 (Recs1)
- RyR (Ryanodine receptor)
- TrpA1 (Transient receptor potential cation channel A1)
- Trpml (Transient receptor potential cation channel, mucolipin)

Further genes annotated to more specific terms (8):
- CanA-14F (Calcineurin A at 14F)
- CanA1 (Calcineurin A1)
- CanB (Calcineurin B)
- CanB2 (Calcineurin B2)
- Fkbp12 (FK506-binding protein 12kD)
- Pp2B-14D (Protein phosphatase 2B at 14D)
- up (upheld)
- Wdr92 (WD repeat domain 92)

GO term: calcium-mediated signaling
Any intracellular signal transduction in which the signal is passed on within the cell via calcium ions.
Identifier: GO:0019722
Synonyms: calcium ion signaling; calcium signaling; calcium signalling; calcium-mediated signalling
Parent terms: is a intracellular signaling cassette
Child terms with annotated genes: regulation of cardiac muscle contraction by calcium ion signaling (2); calcineurin-mediated signaling (6)
